slow muscle myoblast
Danio rerio, FishEnrichr library Phenotype GeneRIF Predicted zscore

Set type: genes predicted for the term from their co-expression with genes already linked to it

Genes (95):
- ajuba (ajuba LIM protein)
- akt2 (AKT serine/threonine kinase 2)
- amotl2a (angiomotin like 2a)
- arf1 (ARF GTPase 1)
- boc (BOC cell adhesion associated, oncogene regulated)
- cav3 (caveolin 3)
- cdh2 (cadherin 2, type 1, N-cadherin (neuronal))
- cdkn1ca (cyclin dependent kinase inhibitor 1Ca)
- cdon (cell adhesion associated, oncogene regulated)
- cdx4 (caudal type homeobox 4)
- cemip2 (cell migration inducing hyaluronidase 2)
- cers2b (ceramide synthase 2b)
- chrnd (cholinergic receptor nicotinic delta subunit)
- col18a1a (collagen type XVIII alpha 1 chain a)
- col4a5 (collagen type IV alpha 5 chain)
- col4a6 (collagen, type IV, alpha 6)
- cxcl12b (C-X-C motif chemokine ligand 12b)
- cyp2aa9 (cytochrome P450, family 2, subfamily AA, polypeptide 9)
- dla (deltaA)
- dlc (deltaC)
- dld (deltaD)
- efnb2b (ephrin B2b)
- epha4a (eph receptor A4a)
- ephb4a (eph receptor B4a)
- ephb4b (eph receptor B4b)
- ewsr1a (EWS RNA binding protein 1a)
- fbn3 (fibrillin 3)
- fgf3 (fibroblast growth factor 3)
- fgfr1a (fibroblast growth factor receptor 1a)
- flncb (filamin C, gamma b (actin binding protein 280))
- foxc1a (forkhead box C1a)
- frem1b (Fras1 related extracellular matrix 1b)
- frem3 (Fras1 related extracellular matrix 3)
- fzd2 (frizzled class receptor 2)
- fzd7a (frizzled class receptor 7a)
- gatm (glycine amidinotransferase (L-arginine:glycine amidinotransferase))
- gbx2 (gastrulation brain homeobox 2)
- gli1 (GLI family zinc finger 1)
- gli2a (GLI family zinc finger 2a)
- gli2b (GLI family zinc finger 2b)
- gpc4 (glypican 4)
- greb1 (growth regulating estrogen receptor binding 1)
- her8a (hairy-related 8a)
- hes3 (hes family bHLH transcription factor 3)
- hoxb1a (homeobox B1a)
- hoxb4a (homeobox B4a)
- hoxc9a (homeobox C9a)
- hoxd4a (homeobox D4a)
- id1 (inhibitor of DNA binding 1, HLH protein)
- igf2bp1 (insulin like growth factor 2 mRNA binding protein 1)
- isl2a (ISL LIM homeobox 2a)
- jam3b (junctional adhesion molecule 3b)
- krt8 (keratin 8)
- lama1 (laminin subunit alpha 1)
- lamb1a (laminin subunit beta 1a)
- lfng (LFNG O-fucosylpeptide 3-beta-N-acetylglucosaminyltransferase)
- meis3 (myeloid ecotropic viral integration site 3)
- meox1 (mesenchyme homeobox 1)
- myf5 (myogenic factor 5)
- myh10 (myosin, heavy chain 10, non-muscle)
- naca (nascent polypeptide associated complex subunit alpha)
- neurog1 (neurogenin 1)
- nkx2.7 (NK2 transcription factor related 7)
- nkx6-1 (NK6 homeobox 1)
- nkx6-2 (NK6 homeobox 2)
- nog1 (noggin 1)
- notch3 (notch receptor 3)
- nrarpa (NOTCH regulated ankyrin repeat protein a)
- olig4 (oligodendrocyte transcription factor 4)
- paics (phosphoribosylaminoimidazole carboxylase, phosphoribosylaminoimidazole succinocarboxamide synthetase)
- panx1a (pannexin 1a)
- pard6gb (par-6 family cell polarity regulator gamma b)
- pes1 (pescadillo ribosomal biogenesis factor 1)
- plod1a (procollagen-lysine, 2-oxoglutarate 5-dioxygenase 1a)
- ptch2 (patched 2)
- rax (retina and anterior neural fold homeobox)
- sae1 (SUMO1 activating enzyme subunit 1)
- sec31a (SEC31 homolog A, COPII coat complex component)
- serpinh1b (serpin peptidase inhibitor, clade H (heat shock protein 47), member 1b)
- smad1 (SMAD family member 1)
- smo (smoothened, frizzled class receptor)
- smyd1b (SET and MYND domain containing 1b)
- smyhc1 (slow myosin heavy chain 1)
- sulf1 (sulfatase 1)
- tfap2a (transcription factor AP-2 alpha)
- tnnt2c (troponin T2c, cardiac)
- tnnt3a (troponin T type 3a (skeletal, fast))
- unc45b (unc-45 myosin chaperone B)
- vangl2 (VANGL planar cell polarity protein 2)
- wls (Wnt ligand secretion mediator)
- wnt5b (wingless-type MMTV integration site family, member 5b)
- yap1 (Yes1 associated transcriptional regulator)
- ybx1 (Y box binding protein 1)
- zeb1b (zinc finger E-box binding homeobox 1b)
- znf503 (zinc finger protein 503)
